Organism: Saccharomyces cerevisiae S288C
Source: Saccharomyces Genome Database phenotype annotations

Genes whose perturbation gives this phenotype (1):
- AIM24 (Aim24p): null, classical genetics, fermentable carbon source, increased number of inner membrane septae PMID:24714493

Phenotype: mitochondrial morphology: abnormal (glucose)
Parent terms: is a mitochondrial morphology: abnormal
